GO term: response to fungus
Species: Rattus norvegicus
Database: Gene Ontology annotations
Description: Any process that results in a change in state or activity of a cell or an organism (in terms of movement, secretion, enzyme production, gene expression, etc.) as a result of a stimulus from a fungus.
Identifier: GO:0009620
Synonyms: response to fungi
Parent terms: is a response to other organism
Child terms with annotated genes: response to yeast (12); response to molecule of fungal origin (8); detection of fungus (3); defense response to fungus (40)
Aspect: biological process
Evidence codes: ISO sequence orthology

Genes annotated directly (1):
- Myo1f (myosin IF): involved in, ISO

Genes annotated directly: acts upstream of or within, ISO (6):
Atg5, Bak1, Bcl10, Card9, Il25, Malt1

Further genes annotated to more specific terms (50):
Ctsg, Arg1, Il36rn, Scimp, Il17a, Pik3cd, Hrgl1, Crk, Slc22a19, Clec4d, Clec4a3, Hamp, Clec4e, Gpr15lg, Btk, Klrh1, RT1-Bb, Spon2, Jagn1, Ptx3, Tlr2, Nlrp10, Rarres2, Clec4b2, Il17ra,
Pik3r1, Elane, Myd88, Il17rc, Clec4a, Plcg2, Clec1a, Cd86, Ncf1, Fam3a, Mpo, Syk, Defb5, Clec7a, Hrg, Il6, Tslp, Tgfb1, Cotl1, Defb4, Zbp1, Cxcl1, Defb44, Cx3cr1, Clec4m
